# SMAD1-AS1

Organism: Homo sapiens
Source: Enrichr library lncHUB lncRNA Co-Expression
Set type: genes whose expression correlates most with the named gene across public RNA-seq samples
Resource: https://amp.pharm.mssm.edu/lnchub/

Genes (100):
- ABCE1 (ATP binding cassette subfamily E member 1)
- ABI1 (abl interactor 1)
- ADNP2 (ADNP homeobox 2)
- ANKFY1 (ankyrin repeat and FYVE domain containing 1)
- ANKRD17 (ankyrin repeat domain 17)
- ANKUB1 (ankyrin repeat and ubiquitin domain containing 1)
- APC (APC regulator of Wnt signaling pathway)
- APPL1 (adaptor protein, phosphotyrosine interacting with PH domain and leucine zipper 1)
- ARHGAP19-SLIT1 (ARHGAP19-SLIT1 readthrough (NMD candidate))
- ARHGAP21 (Rho GTPase activating protein 21)
- ARHGAP35 (Rho GTPase activating protein 35)
- CAMSAP1 (calmodulin regulated spectrin associated protein 1)
- CAMSAP2 (calmodulin regulated spectrin associated protein family member 2)
- CAPRIN1 (cell cycle associated protein 1)
- CASK (calcium/calmodulin dependent serine protein kinase)
- CHD8 (chromodomain helicase DNA binding protein 8)
- CKAP5 (cytoskeleton associated protein 5)
- CNOT4 (CCR4-NOT transcription complex subunit 4)
- CREBBP (CREB binding lysine acetyltransferase)
- CSNK2A3 (casein kinase 2 alpha 3)
- DDR1 (discoidin domain receptor tyrosine kinase 1)
- DDX46 (DEAD-box helicase 46)
- DENND5A (DENN domain containing 5A)
- DHX9 (DExH-box helicase 9)
- DIP2B (DIP2 acetate--CoA ligase B (putative))
- DPP8 (dipeptidyl peptidase 8)
- EP300 (EP300 lysine acetyltransferase)
- ERCC4 (ERCC excision repair 4, endonuclease catalytic subunit)
- EXOC5 (exocyst complex component 5)
- FAM168A (family with sequence similarity 168 member A)
- FBXW11 (F-box and WD repeat domain containing 11)
- FKTN (fukutin)
- FOXO3B (forkhead box O3B)
- FUBP3 (far upstream element binding protein 3)
- GAB1 (GRB2 associated binding protein 1)
- GMFB (glia maturation factor beta)
- GNA12 (G protein subunit alpha 12)
- GPATCH11 (G-patch domain containing 11)
- GPATCH8 (G-patch domain containing 8)
- GPR75 (G protein-coupled receptor 75)
- GSK3B (glycogen synthase kinase 3 beta)
- GSTCD (glutathione S-transferase C-terminal domain containing)
- GTF3C4 (general transcription factor IIIC subunit 4)
- IPO9 (importin 9)
- KAT6A (lysine acetyltransferase 6A)
- KIF1B (kinesin family member 1B)
- KIF2A (kinesin family member 2A)
- KLHL28 (kelch like family member 28)
- LATS1 (large tumor suppressor kinase 1)
- LRRC58 (leucine rich repeat containing 58)
- MFAP3 (microfibril associated protein 3)
- MTF1 (metal regulatory transcription factor 1)
- MTM1 (myotubularin 1)
- NAA15 (N-alpha-acetyltransferase 15, NatA auxiliary subunit)
- NCOA1 (nuclear receptor coactivator 1)
- NUP153 (nucleoporin 153)
- OTUD4 (OTU deubiquitinase 4)
- PRDM10 (PR/SET domain 10)
- PTPN11 (protein tyrosine phosphatase non-receptor type 11)
- PUM1 (pumilio RNA binding family member 1)
- QKI (QKI, KH domain containing RNA binding)
- QSER1 (glutamine and serine rich 1)
- RBM27 (RNA binding motif protein 27)
- RC3H2 (ring finger and CCCH-type domains 2)
- RFX7 (regulatory factor X7)
- RNF111 (ring finger protein 111)
- RNF141 (ring finger protein 141)
- RTL6 (retrotransposon Gag like 6)
- SBF2 (SET binding factor 2)
- SEC24B (SEC24 homolog B, COPII component)
- SMAD1 (SMAD family member 1)
- SMARCA5 (SNF2 related chromatin remodeling ATPase 5)
- SMARCAD1 (SNF2 related chromatin remodeling ATPase with DExD box 1)
- SMARCC2 (SWI/SNF related BAF chromatin remodeling complex subunit C2)
- SPDYA (speedy/RINGO cell cycle regulator family member A)
- SPEN (spen family transcriptional repressor)
- SPTLC1 (serine palmitoyltransferase long chain base subunit 1)
- SRCAP (Snf2 related CREBBP activator protein)
- SRPK2 (SRSF protein kinase 2)
- STAG2 (STAG2 cohesin complex component)
- STRN (striatin)
- TAB2 (TGF-beta activated kinase 1 (MAP3K7) binding protein 2)
- TAOK1 (TAO kinase 1)
- TCF12 (transcription factor 12)
- TENM4 (teneurin transmembrane protein 4)
- TMEM184C (transmembrane protein 184C)
- TSLIG2 (tRNA splicing ligase complex subunit 2)
- UEVLD (UEV and lactate/malate dehyrogenase domains)
- USP38 (ubiquitin specific peptidase 38)
- USP46 (ubiquitin specific peptidase 46)
- WNK1 (WNK lysine deficient protein kinase 1)
- YLPM1 (YLP motif containing 1)
- ZBTB6 (zinc finger and BTB domain containing 6)
- ZFP91 (ZFP91 zinc finger protein, atypical E3 ubiquitin ligase)
- ZFP91-CNTF (ZFP91-CNTF readthrough (NMD candidate))
- ZFR (zinc finger RNA binding protein)
- ZNF41 (zinc finger protein 41)
- ZNF510 (zinc finger protein 510)
- ZNF619 (zinc finger protein 619)
- ZNF699 (zinc finger protein 699)
